HCN3 (Homo sapiens): relations recorded in MSigDB transcription factor motif sets

HCN3 has its expression controlled by BACH1; E2F1; E2F4; HMGA1; JUN; KAT2B; RB1; REST; TCF3; TFDP1; TFDP2.